DUXA (double homeobox A)
Homo sapiens, ChEA3 tissue library, endocrine glands

Content: genes co-expressed with the factor in samples of this tissue

Co-expressed genes (300):
DHDH, HAUS6P1, RPS2P2, GLULP4, NPL, RP11-230C9.1, GDI2P1, UFSP1, CH17-264B6.4, RPL12P35, CEACAM4, PLAC8L1, CNPY1, RPL21P44, RP11-546B8.3, RP11-416L21.2, CEACAM21, MTND4P10, DCLRE1CP1, AC069154.4, RNF212B, CEMP1, RP11-760D2.10, MYO1A, ZNF565,
HPGDS, TRIM15, REG4, DASS-312M4.10, SNRPCP10, AL049758.2, RCC2P8, CTC-518B2.8, DYNLL1P1, TRIM60P14, NDUFS5P5, RS1, RP1-232L24.2, GAPDHP45, OR4C4P, FAM133CP, RPL7L1P9, RP1-39G22.4, MTCO1P19, RP4-604A21.1, RHOXF1, BLOC1S2P1, RP11-757G14.3, KHDC1P1, AE000660.4,
RPL12P17, TAC3, LGALS9B, OR7D1P, RP11-1082L8.1, RP4-730K3.3, KNOP1P5, RP4-675G8.3, KLKP1, MORF4L2P1, RP11-325E14.2, SNRPCP9, GLULP3, MTND6P7, RP11-807H22.5, RBMXL2, RPSAP40, ZNF479, RP11-501C14.7, SIGLEC29P, RP11-439E19.6, SYF2P2, SRSF10, RP11-466C23.5, FGL1,
RP1-66C13.4, RP11-82O19.2, RP11-718L23.1, KRTAP4-11, CD200R1, C8orf89, UBE2V2P2, CH17-262O2.1, WBP1LP7, PRELID3BP3, MTND2P38, RP1-121G13.3, SPINT4, CD200R1L, RP11-169K19.1, BANF1P4, RP11-211A18.1, WDR45BP1, HSPE1P27, OR7C1, RP11-1042B17.1, OR7E24, RP11-1195F20.7, SIGLEC14, RPL19P11,
RP11-136I14.3, MPPED1, MTND5P8, OR7E128P, KCTD9P4, MIA-RAB4B, MPRIPP1, CYMP, AC018696.1, TMIGD3, HMGB3P23, SPIC, PIP5K1P2, MTND2P24, GABRA6, RP11-139K1.2, CTD-2311A18.1, GAST, CGB2, PPATP1, RP4-595K12.2, AC015688.3, RP11-1267H10.2, MTND1P11, SEPTIN7P5,
DDIT3, AC074141.1, CXCR2P1, OR52P1, RPL31P12, CTD-2370N5.3, NCCRP1, MRPL53P1, HSPD1P16, RP3-497J21.1, TKTL1, ZRSR2P1, RP11-534I8.1, AL031601.4, LA16C-60G3.6, CFAP65, AC005017.2, SPRR2B, RPL35P6, RP11-40B20.1, ZNF491, RP11-814E24.3, MTCO1P17, P2RY10BP, RP11-364P2.2,
HNRNPCP9, RARS1P1, CTD-2139B15.1, DUTP8, SNX19P1, ATP5MC2P3, OR2T2, HESX1, OR2AF1P, RP11-927P21.5, TMEM31, OR10AE1P, GPBAR1, RP11-309P22.1, RPSAP60, FEZ1, ODF1, ADGRE4P, RP4-717M23.2, COX7CP1, RP11-444J21.2, KRTAP4-7, RP5-1009N12.1, CNRIP1, RP11-467H10.1,
SUPT20HL2, RP11-545M17.3, ZCCHC8, VN1R71P, GSTP1P1, CT45A7, CDK2AP2P1, PRSS46P, NPM1P17, NTAN1P2, SLC25A6P2, HNRNPA1P31, SATL1, FOLR2, HK3, RPSAP2, FCGR3A, RP11-274B18.3, MAGEB3, RP11-147K6.2, GNGT2, CCDC152, KATNBL1P6, GPR84, PROZ,
RPL12P21, RP11-586K12.13, HPRT1, RP11-157J24.1, SIGLEC12, RAB40A, ZNF230, GLRA2, RP11-458I7.1, RP11-1319K7.1, RP11-195E2.2, GAGE12E, RPL7P16, UBE2Q2P6, C22orf42, EBI3, SNRPCP4, ZDHHC11, CIR1P2, THAP12P9, OXT, RPL36AP10, CTD-2537I9.19, PMS2P10, LILRA2,
TTC21A, RP11-333A23.1, TASL, RP11-415D17.1, RPL7L1P10, ETV7, EIF4EP2, IRF8, OR52S1P, AC135999.2, PP2D1, CTA-313A17.3, AC159540.14, OR4B2P, OR10AA1P, RP11-643N23.1, SIGLEC9, HS6ST1P1, AC104306.4, RP1-276J11.3, CTD-2335O3.2, RP11-1081L13.3, DSTNP4, JKAMPP1, DOK2,
HNRNPA3P4, NACAP6, RP11-1315F8.2, RP4-630J13.1, OR6C6, PHB1P19, AC083863.5, TMF1P1, AC114812.5, AVP, HBZP1, MAGEC1, KRT18P26, RP1-152L7.9, HAUS1P3, DAB2, RP3-375P9.2, MRPL30P1, EIF2S3B, HNMT, PWP2, TMEM14DP, MTND5P29, UBE3B, RNFT1P3,
NOP56P1, RP3-419C19.2, ARL2BPP4, OR5M11, AC002056.3, RTP1, TMEM81, MTND2P20, RP11-547L9.1, NRBF2P3, H2BP6, RUBCNL, CDCA4P2, VDAC1P10, CTB-25J19.1, RAB40AL, SESN1, ZNF679, KRT8P48, APBB1IP, RP11-366M4.11, TPMTP1, PSMA3P1, RP11-107P7.6, DNAJA1P4
